# WM88

Organism: Homo sapiens
Source: Harmonizome dataset CCLE Cell Line Gene Mutation Profiles
Set type: cell line
Association: gene-cell line associations by mutation of gene in cell line
Measurement: gene mutation by hybrid capture sequencing

cell line derived from skin (Cancer Cell Line Encyclopedia)

Genes (152):
ASPH SMARCA4 CASP7 MAK EGFR UBE3B CLTCL1 ACVR2A ADAM28 TTN RIOK3 RIPK4 VEGFC ZBTB16 ADGRG4 NR1H2 MAP3K21 ADAM17 CREB3L2 GPHN MAPK3 ITGA5 MAP3K1 CDC42BPA EIF2AK4
DPYD RPS6KA5 FLNB SLC14A1 MAP3K5 PRKCB RECQL4 ARHGAP26 NF1 TPO TFR2 MYLK4 PTPRD PKDCC FLI1 CHD9 CHD1 MTUS2 MECOM ILK NPM1 ZNF384 COL14A1 KAT6B CHD8
NEK3 TESK2 ADGRB3 PRKCI FLNC ADAMTS18 MRTFA PCSK7 IRS1 MAP3K12 STK38 CSNK1A1 GNAS HOXD10 PAX3 EDN1 NOTCH3 PRKDC NPR1 GUCY2C MAST2 HSF1 ETV1 MYH1 CIITA
ERLIN2 NFIA MAML3 COL18A1 PREX2 BMP2K GRIA3 FGFR1 BIRC5 SRPK3 STK31 ERBB4 LMTK2 IL3 PCDH15 NUAK2 PRKG1 RPN1 USP6 TRPM6 TRPM8 IL1RAP NRK RIPK3 STAT5A
LMNA UNC13C HNF1A MNX1 EPHB1 KMT2C HEPH EPHA6 DOCK3 ADAMTSL3 ARFGEF1 BRAF HMGA2 MCM3AP CEP43 SMG1 MAPK14 DAB1 TTBK1 PTPRT TEC LIMK2 FN1 STK26 FGFR3
TLR4 GUCY1A2 NEK9 PIK3C2G ADAM29 SEMA5B MCM3AP-AS1 EIF3A STK32B GH1 COQ8A MCF2 ALK AKAP12 PSEN1 KLK7 MPL MAP3K14 FBN2 MSH3 BCR PAX8 TRIM37 NCAM1 CACNB2
TRPS1 ICAM1
